Organism: Macaca mulatta
Source: Gene Ontology annotations
Aspect: biological process
Evidence codes: IEA electronic annotation

Genes annotated directly (1):
- GATA6 (GATA binding protein 6): involved in, IEA

Further genes annotated to more specific terms (6):
ACOD1, IL17A, IL17F, KLK3, PGC, SPINK5

GO term: regulation of antimicrobial humoral response
Any process that modulates the frequency, rate, or extent of an antimicrobial humoral response.
Identifier: GO:0002759
Parent terms: is a regulation of response to biotic stimulus; is a regulation of humoral immune response; is a regulation of defense response; is a regulation of response to external stimulus
Regulates: regulates antimicrobial humoral response
Child terms with annotated genes: positive regulation of antimicrobial humoral response (5); regulation of antimicrobial peptide production (5); negative regulation of antimicrobial humoral response (1)
